Gene list: PMC7000220-elife-50163-fig3-data1.xlsx-genes SOM Xls-Gene Symbol GRHL3
Species: Homo sapiens
Database: Enrichr library Rummagene transcription factors
Study: PMC7000220
Set type: gene sets mined from supplementary tables of open-access papers
Resource: https://rummagene.com/

Genes (323):
ABCF1, ACADM, ACADVL, ACO2, ACTA2, ADPRHL1, ADSL, AHNAK, AK1, ALAS1, ANGPT4, APLP2, ARHGDIA, ARL6IP1, ATF3, ATP13A1, ATP5F1A, ATP5F1B, ATP5F1C, ATP5F1D, ATP5F1E, ATP5F1EP2, ATP5MC1, ATP5MG, ATP5MGL,
ATP5MK, ATP5PB, ATP5PF, ATP5PO, ATRX, B2M, BAG3, BCL2L10, BSG, BTF3, BTG1, BTG2, CA6, CACNA1C, CACNA1G, CASQ2, CAST, CCDC124, CCN1, CCNG1, CCNG2, CCNI, CCT6A, CD164, CD63,
CDC42SE1, CDH13, CDH2, CEBPD, CFL1, CHAC1, CHKB, CKB, CLIC4, CLSTN1, CNOT6L, COQ10B, COX4I1, COX6A1, COX6A2, COX6B1, COX6B2, COX6C, COX7A1, COXFA4, CPT1B, CRIP1, CRIP2, CSDE1, CSPG4,
CTNNB1, CYB5R3, CYC1, DBI, DDIT3, DDX21, DDX5, DENND4A, DGCR2, DHRS1, DLST, DUSP5, DUSP6, ECE1, EEF1B2, EEF1G, EGR1, EHBP1, EIF1B, EIF2S2, EIF2S3, EIF2S3B, EIF3C, EIF3CL, EIF5A,
EIF5AL1, ENAH, ENO3, FABP3, FAM13A, FHL1, FKBP5, FOSB, FOXO3, GAMT, GAPDH, GAPDHS, GFRA3, GMPR, GPATCH3, GYS1, H1-0, HIGD1A, HK1, HSD11B2, HSP90AB1, HSP90AB3P, HSPA8, HSPB1, HSPB6,
HSPB8, IDH2, IPO7, IRS1, JUN, JUND, KCNJ14, KIF2A, KRT8, KTN1, LEPR, LETM1, LPIN1, MALRD1, MB, MDH2, MFF, MIDN, MPC2, MT-ATP6, MT-ATP8, MT-CO1, MT-CO2, MT-CO3, MT-CYB,
MT-ND1, MT-ND2, MT-ND3, MT-ND4, MT-ND4L, MT-ND5, MT-ND6, MUSTN1, MYBPC3, MYH10, MYL3, MYL7, MYLK2, MYOM2, NACA, NDUFA1, NDUFA12, NDUFA3, NDUFA8, NDUFB10, NDUFB4, NDUFB7, NDUFB8, NDUFS1, NDUFS7,
NDUFV1, NEXN, NMRK2, NOVA1, NPPA, NPPB, NR4A1, NR4A3, NRAP, NT5C3A, P4HA2, PABPC4, PALM2AKAP2, PCBP4, PDHB, PGAM2, PGK1, PHLDA2, PLN, PLXDC2, PNRC2, PODXL, POPDC1, PPP1R15A, PRKG1,
PRX, PSAP, PTP4A3, RAB2A, RAB44, RACK1, RALGAPA2, REM1, RHOV, ROMO1, RPL10A, RPL11, RPL12, RPL13A, RPL15, RPL17, RPL18, RPL18A, RPL19, RPL21, RPL22, RPL23, RPL23A, RPL27, RPL28,
RPL30, RPL31, RPL32, RPL34, RPL35A, RPL36A, RPL37, RPL38, RPL39, RPL4, RPL6, RPL7, RPL8, RPL9, RPLP0, RPLP0P6, RPLP1, RPS10, RPS11, RPS12, RPS13, RPS14, RPS15, RPS15A, RPS16,
RPS17, RPS19, RPS2, RPS20, RPS21, RPS23, RPS24, RPS25, RPS26, RPS26P11, RPS27A, RPS28, RPS29, RPS3A, RPS4X, RPS5, RPS6, RPS7, RPS9, RPSA, RPSA2, RRAD, RSL24D1, SBK3, SCFD1,
SCN3B, SDC4, SDCBP2, SDHC, SELENOW, SERINC1, SERPINE1, SFRP5, SGK1, SLC16A3, SLC19A2, SLC20A2, SLC25A22, SLC25A5, SMPX, SPOCK3, SPRY4, SPTB, ST8SIA6, STAU2, SYNM, TAGLN, TAGLN2, TCAP, TMSB4X,
TPT1, TPT1P8, TRDN, TRMT10C, TSPO, TUBA1B, TUBB4B, TXN, UBA52, UBE2E3, UGCG, UQCRC1, UQCRFS1, UQCRFS1P1, UQCRH, UQCRHL, UQCRQ, USP13, VDAC2, VDAC3, VWF, XIRP1, ZFAND6
